Organism: Homo sapiens
Source: Rat Genome Database disease ontology annotations
Evidence codes: IAGP association of genotype and phenotype

Genes annotated directly (1):
- KALRN (kalirin RhoGEF kinase): susceptibility, IAGP PMID:30232674

Disease: cerebral atherosclerosis
An atherosclerosis of the cerebral vasculature.
Identifier: DOID:12720
Synonyms: cerebral atheroscleroses
Parent terms: is a atherosclerosis
